Organism: Homo sapiens
Source: Harmonizome dataset COSMIC Cell Line Gene Mutation Profiles (part 2 of 2)
Set type: cell line
Association: gene-cell line associations by mutation of gene in cell line
Measurement: gene mutation by data aggregation

Genes, continued:
IFNAR2, MRGPRX4, GC, TRRAP, MAP3K9, GRIN3B, SRR, RARA, P2RX2, PIGZ, MMP15, OBSL1, CBLIF, NAGA, TBC1D10B, BRD4, EIF3I, SLC36A1, SDF2, NHERF2, RBM6, MTCL2, PFKFB2, MED1, TIPE2,
MYH9, FASTKD4, EVI2B, BAIAP3, RANBP17, VCPKMT, DZANK1, JKAMP, STMN1, THRB, QTGAL, COL6A1, TSC22D3, WDR82, SLFN12L, WRNIP1, CPSF6, LIG3, ATAD5, TRIM9, TUT1, CIDEC, ZC2HC1C, SPRY1, PLA1A,
GGT5, PALM3, LY6G6D, LGALS8, PHKG2, KMT2A, NTSR1, WIPI1, SIPA1L3, F2RL3, REPIN1, DENND10, ULK1, GPRC5C, PTPN6, PRRT2, PPP1R16B, HSD17B7, CHD5, ZMIZ1, CCDC18, GPR137, GPR62, CNTNAP4, SLFN5,
GLB1, ZNF335, TRIM8, LIPT1, FBLIM1, SGO2, TMEM151A, AP1M2, DALRD3, NPEPPS, TP63, GAL3ST3, CHKB, SYNC, CABIN1, IVD, FMN2, TNFSF12, FBLN1, MVP, CST1, ZNF587B, SLC7A6, FAT1, VEZF1,
CCN4, TM9SF4, ARPC5L, STAG3, UBQLN4, POLD4, KRTAP5-2, CPT1B, HOXA7, NBEAL1, PIMREG, ATP2A1, PPP2R5D, DUOX2, RAB42, EDC4, FMNL2, CTDSPL, BTN3A3, KIF1A, LAGE3, DRP2, RIPOR2, KARS1, POLM,
RBM47, ASB10, DOCK3, PRKCG, DYNLT3, B3GNT9, ATAD2, FMO1, MNT, DUSP7, PIP5KL1, DEDD2, NCAPG2, SMPD1, OAZ3, ACTR1A, DPH1, NEK8, PRG2, KIF1C, CCDC71, RIC8A, AHDC1, MGAT3, TWF2,
CDC45, SEC16B, POFUT1, CATSPER1, FAM114A1, COX4I2, LRIT2, HSDL1, RPL21, PMEL, TMEM132D, PDP1, TMCC1, NEIL1, PPP1R37, CBFA2T3, GRIP1, SLC15A3, LACTB, SI, LRRC56, CLSPN, DLG4, TAS2R4, TSEN34,
CIAO1, G6PC1, HMGCS1, RHOD, KIAA0232, ARHGAP5, UBE2K, FAM193A, BCL9L, GUCA1A, SENP1, ZSWIM8, GBP2, ACKR5, POLA1, LRRN4CL, GNA13, TECPR1, GAS2L2, PELO, TOB2, RABAC1, GALNT5, SIGLEC9, CARM1,
C2CD2, CEP131, SNTA1, PDZD8, NEFM, SNX22, GMNN, VDR, CD19, COPS6, WDFY3, PCDHB18P, SLC39A5, SNX12, GCDH, MIF, SFN, CDK11B, XAB2, MACF1, PCNX3, CPN2, EFS, DGAT1, WDR33,
TGM7, MAP2, UVRAG, LPIN1, SLC33A1, TRIM23, ACOXL, ACTR2, JAM3, GBA2, CRACR2B, GSDMA, CPNE1, MYH13, RNF207, MRPL28, ATAD2B, SRRM1, DOHH, DDX17, TET1, SLCO4C1, ACE, MMP27, PIAS3,
DRAP1, ITGB7, COL6A6, AOX1, NKTR, CA9, MTA2, RPL22, REEP2, DHRS1, PPM1M, CLTC, APOBEC3B, NFE2L1, VPS33B, NOX4, ADAM11, ADAM28, RHOF, CLIC1, TMIGD2, GNB1, ZNF394, BTBD2, HRAS,
PRR14, AKAP3, DUSP22, PIP4K2C, SBDS, ZNF687, UGT2B17, HYOU1, ZBTB40, KIF22, ADPRS, WSB2, UPF1, CXCR5, NXPE2, TDRD12, CDH24, MSMO1, UBA7, KIAA0319L, ARHGAP21, SACK1C, ECEL1, VWA5B2, DHTKD1,
SLC17A9, CDC14B, ZNF410, SLC2A4, PDZRN4, STRN4, CROCC, B3GNT2, FRS3, ATP13A3, KAT14, ZNF750, PNMT, POU4F3, NFE2, ASPG, AGAP3, INPP5B, NAV1, MAPKBP1, PCLO, PSTPIP1, ANKDD1A, EXOC5, SLC23A2,
RYR3, PRRC2A, ARL6IP4, DISP2, PIK3AP1, MMP14, CDYL2, GCK, XPO7, RHBDL1, PTPRQ, RUFY1, EPHX2, IK, GBP6, TMEM187, USP4, ZNF646, SPRY4, MTMR9, MUC16, SAMD4B, KRTAP13-2, FN3KRP, CELSR3,
DPY19L1, TRANK1, KCNT2, DDAH2, CDK9, IRAK2, ZNF785, SPAG9, SAXO6, UNC80, MATN4, NPDC1, ZBTB20, TG, DCUN1D3, PMS1, SCRN2, CELSR1, TRAIP, EML2, CEP76, IPO11, CLCN2, GH1, GARIN4,
MARCKSL1, UBE2V1, TSKS, PABPC1, CHAC1, POLR2A, ELP1, ITSN2, CACNA1C, SNRNP200, ARHGAP24, B3GNT8, RAPGEF2, HACL2, ITPRID2, BACE2, LIN37, SPRYD3, LINGO2, ZNF605, CENPF, SELP, PCDHGC4, FGF3, ICAM3,
MRTFB, TMEM63C, USP24, NUP205, MYBL2, MAN2B1, UNK, NCAPD2, ESRRA, KIF1B, PLCB2, CASKIN1, STIP1, LIPM, DLK1, NDC80, MND1, CKMT1B, FAAH, DNAH10, EGR1, IFITM5, INTS8, CCDC88C, GIMAP5,
NCF2, GGA3, DNAJC22, USP48, KRT71, SAP30, IRX2, ATN1, CSF3R, NEMP1, PMPCA, ZNF585B, MYO18A, ABL2, ZNRD2, CCDC102A, TRIM29, HIPK2, PAIP2, FAT3, SLCO5A1, HCN3, NRCAM, RIPK3, CNOT4,
DCAF7, NUP85, CD1B, RRP1B, TONSL, NOTCH1, BSCL2, SH2B1, OSBPL5, PCTP, EPN3, FBN1, ERVW-1, PSME4, PCDHB13, ACTR3B, WNK4, MRPL23, SPTA1, LY6G6C, PCED1B, FMO6P, SPG7, OR51E2, TRIOBP,
EGFR, SOCS3, FERMT3, ELOA2, FBXO47, AMOT, VPS72, SACK1G, ID1, BAZ2A, CLCN6, RNF41, CTDNEP1, MAPK7, PI4KB, GNA15, SPO11, MCM4, KAT6A, FMOD, CHST8, RCOR2, IQCB1, OR10S1, TMPRSS4,
DPEP1, ICAM1, TNIP2, DHX16, TEX10, PDLIM7, OSBPL2, PIP4K2B, APBA1, CR2, CUL7, KCTD10, TRIM47, MDGA2, TYR, GAREM1, KBTBD6, MBD6, DAZAP1, SYT11, RAD18, MUC12, CFAP46, SLC43A2, MIS18BP1,
TRIM52, AGPAT3, ERBB3, SPATA2, NOD2, DDHD2, MUS81, TCF7, PADI3, DTNB, MLLT10, PIK3CG, ARIH2, CIAPIN1, SORCS1, ACTR1B, LCT, DHX32, PCDHB5, TBC1D9B, PDZK1, PSAPL1, DDX12P, XPO6, CT47B1,
TNFRSF1A, MYH8, NFIX, UGT1A10, ZNF696, TSPYL4, COL6A3, EFCAB3, KPNB1, WIPF2, MEIS1, ABCA13, MYO7A, SLC22A25, TIGD5, NTHL1, SCARF1, CCIN, SPATA18, TSHZ3, ZFP64, SIRT7, CALML6, DHCR7, OR2Y1,
FAP, ATP2A3, ZBTB49, TNKS2, CLEC4C, LRRC18, GBF1, CASC3, INTS1, OPN1LW, WDR5B, AEN, RNF2, BUB1, CELSR2, PI4KA, ZNF526, ROCK1, SCUBE1, BACH1, TSC2, TMEM205, ST6GALNAC4, ATP4A, FGF17,
SSH3, BRICD5, SLC12A2, RAD9A, IGSF5, PSMB2, BRD10, CXCR4, VPS33A, BIRC5, PXDC1, UNC119, NOL6, ITGB2, GIMAP8, EXOC3L1, ADAMTSL4, ZNF318, CLCF1, CALN1, POM121L4P, TLL1, KEAP1, KIAA1191, E4F1,
CPLX1, TSPAN2, SF3B1, EML5, MID1IP1, PRSS35, NPNT, SIRT1, ABCA4, NUP210L, PTPRA, CNTROB, CHMP2A, C20orf204, ZNF358, POLR2M, SLC4A1, SETD1A, PSMD2, SHQ1, PHKG1, ITIH3, SLC25A10, RAB14, RNF149,
GLIS2, USP20, SAP18, ATL1, TMPRSS7, COPA, NYNRIN, CABLES2, PCDHGB1, RASSF7, DLX1, ECE2, MARCHF7, MFSD6L, PDK1, MYLK, MOGS, MAP3K14, TCF25, DENND5A, CEP85, NEB, TAF12, MUC5B, TMEM217,
FAM124A, FOXP4, DYNC1I1, CYP2E1, OR5M9, POFUT2, MOCS1, BEND7, TMEM123, GRIN2A, CLEC14A, RNF31, TPST2, APOE, NT5DC1, LRP3, FOXJ1, DNAJC13, HIRIP3, PCK2, NOP2, CCR9, TYK2, GPATCH1, ARHGEF11,
CTBP1, NMB, LAMB3, SLC50A1, PKD2L1, ASPRV1, TADA3, MARVELD2, TTLL4, ERI3, SPATS2L, MDM4, ZNF280D, ZNF789, MAEA, PDXDC1, TAT, LYSMD3, MARK2, FAM180B, ZYX, PACS2, ZNF256, EPB41L4B, RAI1,
MADD, TOM1L2, TRMT1, MMP9, SORL1, LCK, TMEM106A, CHST12, SAE1, IQCE, BAHCC1, DCLRE1A, RNF148, SEC16A, FGFR2, PITX2, PGAP2, USP36, DNTTIP1, CEPT1, IKZF3, DMTN, DEAF1, ZNF492, DVL1,
REXO4, ITPR1, PTK2B, CLVS1, IRS2, COA3, MOB1A, STUB1, INO80D, FMNL1, EML6, RBPMS2, SRSF4, ANKRD27, PPL, ARFRP1, ESCO2, HLCS, IGSF9, TAMALIN, HOXA1, ISM2, SRCAP, SEPTIN3, DMXL2,
SAMD9, DARS2, CBX4, SACK1D, SRL, TAS2R16, RABEP2, SLC6A11, ALMS1, ETV6, PYHIN1, BLTP2, ADAM19, CKB, CDX2, PPP2R2D, BCL11A, DNAH6, FKBP10, COBLL1, OR1K1, FBXO24, KCNC3, TDRKH, SP110,
BTRC, USP7, LMBRD2, NF1, ZACN, GPR156, CDH4, OR56B4, SLC6A18, FBXO11, SLC1A5, AK9, BRMS1, OR2B11, RSPH6A, SF3B2, LINGO3, NNMT, CAGE1, CFAP43, SEC13, EP400P1, IDH3B, FSTL5, DAGLA,
SLF2, TROAP, ZNF587, CYP11A1, CAPN7, IRX6, PRPF6, CC2D2A, FASN, CBX2, RIMS2, NBR1, KCNB1, ZMYND10, ZNF268, NFIC, MYORG, FLJ45831, WEE1, MAPK6, SRSF11, DPP8, GLI1, GRIN1, MGAM,
DNMBP, MX2, SCRIB, PARP14, BCL11B, HPCAL1, FBXO39, KHSRP, EIF3L, WWP1, PIGT, FRAS1, UBXN2A, DDB1, OR51B6, MRPL53, MINK1, TMEM225, AEBP1, RAB5A, IL17C, ZBTB16, CABP4, FLNB, TMCO2,
ZNF598, UNC45B, RILPL2, NOTUM, PABPC5, RB1, IKBKE, PRPF19, COL9A3, FBXO16, PLEC, QSOX1, DDO, CYP2U1, NTN5, LCN2, GCHFR, CDH19, GALR2, COL13A1, SLC25A44, MRPS9, PPP1R3D, GCN1, MAF1,
FAM3B, MTRF1L, NLGN3, DUSP8, ACAN, NSD3, CUL9, DDX42, SORBS2, ARHGEF10, POLD1, PPP1CA, KDM2B, ATP6V0A2, AKR1B1, RAB5C, IGFLR1, HTT, LILRB5, SMG7, MAP3K7, COQ8B, SRRT, SPG11, HCRTR1,
EIF2B3, POGLUT2, MROH7, PAK2, TMEM184C, ADAM15, UBR2, TBCCD1, STARD10, TLCD1, MFSD11, CCDC92, EEF1D, KIF5A, MAGEE2, SPATA16, PHF1, GALR3, CCDC150, CHRNB2, POLRMT, PLEKHG4, RNASEH2A, RABEPK, OR5D18,
RC3H1, ARRDC1, KPNA7, UBR5, CILP, HYDIN, ZBTB7A, KCNH3, ANKS6, AMBRA1, SERINC3, MKNK2, MAN2A2, CARMIL3, NISCH, EDN3, SYNJ2, TLR4, BCORL1, TKTL2, CALCOCO2, DHDDS, FOXO4, CIAO3, ZNF689,
TNK2, GAN, BRSK1, ADAM18, REV3L, CPQ, CCDC57, NPHS2, TTC4, DHX30, SORCS2, VCAN, LMAN2, PRR22, MED26, SF3A2, PPM1K, APPBP2, PRKCD, BEND5, PLXNB2, RPL27, FGFR4, SULF2, SLC4A11,
GSTCD, EXOC4, RAD9B, PMS2, DENND2A, ALG12, PPRC1, ERN1, H1-10, GJD4, TIMM50, ITGAL, SLC12A5, WFIKKN2, TLR9, PCDHB4, NTN3, SLC22A11, SAR1B, FZD2, XRN2, IPPK, UACA, ZNF574, TCFL5,
EID3, CTTNBP2NL, DBN1, TESC, DOK5, NUDT22, FBXL18, DPYD, CCDC180, CNGB1, ALDH1L2, AKNA, FBXO17, ADH1B, DCST2, SAMD1, SOCS7, SIN3B, CENPO, IFITM3, SMOC2, MAPK13, INTS7, DCAF11, ZNF100,
EIF3D, COL9A1, PTPRC, TRIM46, HERC1, DPP3, PAPPA, FGD3, MMP25, DIS3, SPIN1, CLASP1, NLRP1, DDX56, WHRN, NDUFA1, ACBD4, RPN2, CCNF, ABHD14A, PPP1R14B, STK11IP, PCNT, SPEM1, UBE3C,
MS4A4E, EPHB6, COL5A3, BPIFB6, CEP170B, POM121L12, CHRD, ZBTB21, STRC, TRAF4, UGT1A5, GON4L, DYNC2I1, TP53, ZNF208, MRRF, SYNGR1, KDM6B, LRRN1, SLC37A4, AMY2B, MTUS2, KIAA1671, COMMD5, B3GALT6,
CECR2, ZNF624, DYNC1LI2, SPTAN1, CD3E, PTGER3, SLC12A7, ZSWIM4, MARCHF4, LAMTOR2, TMPO, PITPNA, GTF3C1, IRGQ, SCP2, TXLNG, FAM234A, NRXN1, GIGYF1, LOXL1, CCS, GLYCTK, SSR4, LARP6, TMCO1,
TMEM117, TXN2, PRMT5, GPC4, KIAA1217, OR1E1, AP2A1, ADSL, ZNF496, RAD51D, FYCO1, CNOT1, NXPH3, PVR, DBF4, PCDHGB4, SEPTIN1, KLHDC8B, MT1A, EFNB3, ARHGAP29, BICRAL, TRAF2, TTC29, GNB3,
F7, STXBP5L, PTP4A3, SBK1, GPSM2, E2F2, ATP1A2, MUC1, CORO7, COG7, SETD1B, PTPN23, BRPF1, ZNF132, SLC8A2, SEL1L2, ULBP1, AIFM3, PANK4, H3C2, TBC1D8, SCFD1, CX3CL1, PPP1R14D, TECPR2,
IGFALS, NUP155, B4GALNT2, D2HGDH, UBQLN2, NCF1, MS4A15, CDK3, ZNF721, APOL2, KGD4, HADHB, CNTNAP1, NAALADL1, PHF12, NPBWR2, RUNDC1, CTSV, MAEL, PRPF31, SCN2A, SLC1A7, OPRL1, FAM13C, USE1,
CPTP, TRMT6, OXA1L, SLCO1B3, A1CF, ZNF846, RAVER2, TTF1, MYO1F, GOLGA3, SMARCD2, CPSF7, STK11, CRYBG2, TLR10, TAF8, ZNF551, SIMC1, CCT8, CMTR1, PLIN5, TBC1D10A, ZNF568, EPS8L3, PFKP,
SYNE3, ALKBH4, STAT6, POC1A, WIPF3, BAIAP2, GAA, ZNF701, CAMLG, MED24, ZNF263, DISP3, RPS6KB2, PSMB10, CLPTM1L, GCNA, GPR142, ZNF133, FOXK2, CDK4, CIMAP1B, MCAM, EXOC3, ATP23, SPEN,
CYP17A1, POLR2J, CDC37, ZFP36, PRRG2, ZNF333, ARHGAP25, VMP1, YBX3, BRINP2, CUX2, PXN, NHSL3, CHSY3, MGAT5B, HECTD3, VIPR2, E2F1, KIF3B, ADGRE5, FREM2, CTTNBP2, LHX5, MPP1, SCAF1,
AHI1, BOD1L1, NFE2L3, UQCC1, GTF2F1, VPS53, ZNF324, RFLNB, ATP2B3, OR52E2, MICAL2, SLC3A2, EXTL3, GIMAP6, DNAJB13, TRPC1, DICER1, SEPTIN8, HTR1F, VARS1, HIC2, TFAP2A, SLC11A1, GNE, COPS7B,
THRA, MAFA, LRRC8A, OR2M7, KCNK10, DMPK, RIPOR1, HEXIM2, UGT1A8, CRLF3, HEXD, RAB35, GPR162, CCDC183, RAC3, ACIN1, FARP1, KCNH7, ERC2, ITGAE, RTTN, TSPAN10, GPR161, LSM4, CYP2A7,
ZNF518A, NPLOC4, CYP27B1, ASS1, PLA2G4E, TMEM168, PDCD6IP, CLK1, CELA3A, PPARD, HGS, INVS, NPR1, TCF3, DYNC2LI1, TPM4, ZNF541, UBAP2L, EFHC1, DNMT3L, UBE2O, ZCWPW1, SRSF3, OR52L1, NEK4,
MYH1, MAP3K10, FLII, ERCC6, SET, ABCB11, CREBBP, ANP32B, LIN7B, MEN1, HTRA2, CCDC88B, RPTN, OR6B3, F2R, CDC42EP4, KMT2D, ZBTB39, HMOX1, SEMA3G, ABHD13, NCKAP5L, SLC22A20P, RND2, ATP1A3,
UMODL1, SYNE2, PGAP6, ZNF217, CHD6, ARHGAP27, GABARAP, CNNM3, ENO4, ARHGEF2, HSPA5, THBS4, ADGRD1, ZNF697, ESRP2, ANKK1, TAOK2, ICE1, LRRC24, FRY, KIF21A, POSTN, HVCN1, CARMIL2, MALT1,
F2RL1, EIF3A, DCLRE1B, MYO9B, KANK3, TMOD3, FANCM, TBC1D1, RTL1, MDGA1, CNIH2, ALG9, AKAP12, DHX38, ADCK5, CELF3, MAN2A1, ZNF676, HEXIM1, CMTM3, SFSWAP, PIAS4, ABCF1, CD53, DNAAF1,
CMTM1, TXNRD2, HIPK3, GALM, SOAT2, TMEM179, COL21A1, PRRC2B, OTOG, DMRTC2, CUEDC1, MARCO, GALNT1, COL16A1, RRAD, SCRN3, NCAPH, DNM1, RTF1, KRABD2, SPDYE3, ETNPPL, COPZ1, COG8, UGT1A9,
TRUB1, FOXRED1, PIP5K1C, GPA33, GALK1, CLDN7, SNX13, SP2, CACNA1A, LPCAT3, STRIP2, KIF9, COLQ, CPNE2, HES1, DLGAP4, SEMA3B, RRP7A, PCOLCE, PHAX, TMEM116, KAT2A, STK10, BTNL8, LAMA3,
KCNJ4, PTPRK, NRXN2, MMP17, WASF3, IL10RA, DEF6, LPAR5, ASZ1, GANAB, IFFO1, MKI67, NUTM2F, RAB26, ZIC5, SCN3B, HSP90AA1, PRKAG1, CD3D, PCDH12, ANGPTL6, GAB3, TENM4, KLHL27, KCNMB4,
SND1, CLEC4A, FZD7, PPIL6, PDPK1, NANOS1, PHACTR4, BAIAP2L2, DGCR2, NEURL1, IDO2, SLC12A4, ZNF804A, CSAD, ANO8, SPHK2, NUP214, CELA3B, PTPN2, ATXN2L, CAVIN1, ASAH2, CPEB4, FSIP2, TMEM47,
PPP2R5B, NDUFS2, MATN2, EMILIN3, CCT4, SLC6A9, PLOD1, SLC45A4, PAPPA2, TNFRSF10C, ISM1, ANAPC1, SLC5A2, OR8B3, FECH, WWP2, TEX14, AOC3, HCFC1, TANC2, KRTAP11-1, MIDN, MIB1, NAB2, TGOLN2,
SLC38A12, HIP1R, CACNB4, KY, NPAS3, FLNC, CNP, FOXR1, PKP3, LIPN, HSF1, PRPSAP1, ADGRL4, SMARCD1, SPEG, DOCK6, COL27A1, KRI1, DTX2, BTAF1, SLC34A1, MCM8, IFITM1, IMP4, ZNF628,
GRM3, KRTAP6-3, SLC44A4, ASTN1, AJUBA, ZNF747, NASP, TUBB3, ORC5, NADK, LHFPL6, CANT1, C5AR2, MTMR11, CREB3L4, SLC68A1, TRABD, MPND, ENO2, JMJD7, TXLNA, PRKDC, SPSB4, EFEMP2, EBF4,
NEU3, TRPV4, ZNF668, EMID1, GPR179, EVI2A, ATF4, SUN2, MRPL1, ZNF70, KDM5A, LAYN, CHERP, NIPAL2, SEC62, UGT1A3, MYBPHL, CRELD2, ENPEP, EVPL, S1PR1, UPF3A, ADAM33, RGS14, UGT2B10,
C1QTNF4, SREBF1, ALAD, DKK3, LIMS2, SLC17A7, ZNF451, NLRP9, SLC35H1, SPN, SMARCC1, PSKH1, WNT7A, EEIG1, MYO10, TALDO1, COLEC10, PTCH2, MTMR12, ATRNL1, PNLDC1, TOP2A, SPAG7, PRKD2, RNF166,
UBASH3A, HS3ST6, TNFSF13, PIK3R2, TOGARAM1, TRPC6, GRK6, EPHA5, PREX1, TIA1, CMPK2, OR10P1, EDAR, TNFRSF18, TRPM5, KCTD3, SLC25A30, DOT1L, PCDHGA6, RHOT2, PARP12, SUZ12, EPN1, ASXL1, MEPCE,
PRKN, HNRNPL, CAVIN4, CDC27, KLHL33, RNF103, PEX5, MYO7B, CLTCL1, UBE2J2, VEGFA, TTC13, DOC2A, KRT79, PPP1R26, DNMT3A, FGD6, DOCK9, ASCL3, IL27RA, SERINC4, PHF19, JPH2, LRRC41, SLC23A1,
TULP1, XPNPEP3, ZNF746, MED12, EHD1, RPS27A, TM2D3, MICALL1, FZD5, ASB14, COTL1, GP9, OR8D2, LEO1, MACROD1, SYTL1, HDAC5, TMEM108, PPP1R13B, LRRK2, ZNF577, NPR2, PCDHA4, ASPHD1, P2RX5,
ACVR1B, LRIG1, MFN2, CHD1, RNF44, MAP3K6, FUT2, LRRC25, SLC8A1, ARHGEF16, SPNS3, ERAL1, HTR3E, DRC4, HBS1L, COL14A1, SAMD7, TMC7, KLC2, PDE7B, ANKRD52, PFKL, NCAPH2, DNAJC7, SYCP2,
SPEF2, LGALS4, NPC1L1, CHAD, MYB, ABCA1, CFTR, KIAA0825, PRPF40A, NDUFAF3, SLC38A9, VNN2, PSMB11, TUBA1B, FFAR3, DCAF1, JUND, NOC4L, PCMTD2, NUDC, NCLN, IRX5, CNGA1, MCM10, NELFB,
TIGD3, HNF1B, CARD16, RFC2, RIPK2, ABCA7, PARP10, WDFY2, GPR37, FOXN1, SLC9C1, MOB3A, MICALL2, MMEL1, ZNF236, PSMD13, LRP1B, CPA4, ARHGEF6, COL22A1, ANKS1B, NUP188, PTGS2, CASP6, PHF24,
NR2C2AP, ACTB, ARMC7, SLC9A1, IRS1, MBNL1, MAMDC4, SP140, KLF1, AFF4, CSF1, KRT85, CHD7, PSMD4, MATCAP2, SLC32A1, ITGB5, ATP2B4, PLBD1, CAPZB, ATP9B, DCDC1, MAP1A, FBN2, PDGFRL,
PRR12, MYT1L, PEX6, CHD4, PTPRN, ZW10, ZNF652, WDR44, KATNAL1, TMEM94, PTBP1, MRPS2, GIPC1, ANKRD35, NFS1, ATP7A, SNUPN, CREB3, AIDA, EEF1A2, USP34, ACAP3, CAMKK2, ANKRD18B, PKHD1,
PITPNM2, SASH3, CD40LG, ZNF788P, COMMD7, MTTP, COLEC12, ODC1, SHROOM3, GRIK5, PHLPP1, ZFPM1, ADGRV1, GPBP1L1, PLEKHM1, RFX5, OR4D9, CCDC154, TRIM50, RPS4Y2, CSF2RB, GPR183, LEFTY2, ELFN1, LPIN3,
ATG2A, RBBP4, FGF22, RIN1, ARHGAP4, REXO1, NR3C1, SERPINB13, FOXRED2, PDS5B, LRFN3, MTOR, APOA1, CDH23, MRC1, LIPE, PODXL, GAB2, OR1L8, GJC1, PEX13, ZNF586, DLG5, EML1, HLX,
PAK6, TRIB3, ANO2, STEAP3, FBXL19, CALCR, MCPH1, HSCB, GET4, TMC6, DOCK11, XKR4, ALPK3, ZDHHC16, PKP2, MBTPS1, HECW2, ZBTB46, TFDP1, EMB, SLC37A2, IGF2R, ZC3H18, DNAJB6, APOBEC3G,
TRUB2, KRTAP4-7, YPEL3, DCDC2B, CST6, TNXB, MPDZ, TNNC1, FURIN, ORAI1, SCN3A, KCNH4, IZUMO4, TOP3A, ADCY9, PTPRB, RPL6, PHKA1, AGBL5, ZNF253, ACVR1C, AZU1, GFRA2, C3, FOXN3,
SELPLG, GPR84, SASH1, TIPARP, GPS1, SAT2, RNF40, RASAL1, CSF3, CD248, LAMB1, AMPD2, WDR20, COQ10A, PCDHB15, FBLN5, ITIH4, WDR1, CCDC88A, DAB2IP, DLC1, SLFN11, FAM221B, STXBP6, OR2T12,
UNC13D, ADGRG1, HELZ2, INO80, KPNA6, TBXAS1, RPS8, PIN1, TEX101, DLX2, MAPT, ACOT11, GCOM1, MPEG1, ARHGEF3, LCAT, ARFGEF1, NRL, PLEKHG6, MAMSTR, FREM3, LTBP3, AGO1, PLEKHG2, REG1A,
HAUS3, RIMS3, CKAP5, FLAD1, SEMA4F, MYH11, TIPIN, PSD, SPAG11A, RASGRP2, KIAA0753, ZBTB32, ATAD3A, WDR7, KRTAP5-6, ZBTB48, PCDHB2, TMEM63A, RALGAPB, DUSP1, CPEB2, KLF2, CDK12, DPP6, MACROH2A2,
CDH22, ZNF490, ARHGAP33, ARIH1, NFX1, BCOR, OR6N1, CCDC169, KMT2C, GDF5-AS1, LAMB4, NCKAP1L, EGLN2, ZNF497, AUTS2, NLE1, RPGRIP1, DMBT1, PLIN4, ATP7B, RAPGEF3, NXF1, SPCS1, ATP13A1, ACSS1,
PATJ, KRT33B, FGFRL1, PREX2, TRPC3, ITGB8, SLC27A1, QRICH2, UNC5B, EWSR1, ATP8B2, PLCB3, B9D2, MFGE8, SIRPA, CPA3, SMARCE1, SIRPB2, DNAJB12, MSS51, PRG4, MBD5, USPL1, KPNA5, ALPK2,
CLIC3, TTC22, DDX11, TGM2, KCNMA1, FCN3, PSME1, IRF3, GUCY1A2, DCT, ASPSCR1, GPR18, ST13, HCRTR2, ALPL, NOL11, ADCY2, TAS1R3, FBXO46, MED9, MGAT4B, COL6A2, LINGO1, USP1, CCDC47,
NAA40, MSH6, ZBTB9, GIT2, MYO9A, ZC3H4, ATRN, PYGM, ZNF276, TMC8, RYR1, TUBG1, IL10RB, EFTUD2, GPRIN3, AFM, RAPGEF4, UBE2SP2, LRP1, ADCYAP1R1, AXIN1, MRPL20, SYNJ2BP, HDAC7, ADCY10,
TP53I11, RHOV, TBC1D10C, ANKUB1, TBX10, MRPL4, UGT1A6, GTF2E2, ACADVL, ACTRT2, AKAP6, TERT, TNFRSF11A, TFR2, CRIM1, INPPL1, B4GALT2, AMD1, GDA, SLC16A13, MORN1, GFER, METTL6, IGF1R, HMGN1,
ADRA1B, TRAF1, LRFN4, ZNF860, ELL, PRKG2, REEP4, MLXIPL, AMER2, BAG6, PLCH2, MED12L, CHIT1, PPFIBP1, TLCD2, MAT2A, CYP2A13, SLC5A10, MUC4, NAGLU, MEX3A, FABP4, SERPINA7, SLC12A9, CES2,
ICE2, PNPLA5, PLEKHA3, HJV, TRNT1, ZNF280C, ACOX1, SYNJ1, ELAPOR2, AGO2, SCUBE3, EXOSC2, SH3BP2, SUPT5H, CLPS, JADE2, TUBA4A, NEUROD2, PIK3CD, ELOA, CD1A, KCNG3, EHMT1, CACNA1D, GNAS,
TSC1, KRTAP16-1, ACTN2, LTB4R2, CLSTN2, PTDSS2, RAPGEFL1, STAP2, LSR, ACOT2, ZNF142, IFNAR1, ARHGEF17, FBRS, PDE4D, SSC5D, NUB1, PHIP, AMT, OR51V1, CCDC144CP, ALKBH6, ZNF836, ADGB, SLC13A2,
YBX2, APC, NPHS1, SLC26A1, RASGRP3, PRODH, CFL2, DENND4B, HR, TPRG1L, ABCG1, ACAD11, ABHD6, TBCD, RPS12, PYCR3, WBP2, RASSF5, KCTD19, ANKRD17, SKIL, PARP9, ROS1, SRRM2, MERTK,
POLB, PAX8, NECTIN2, CRTC3, HECW1, EIF4G1, RHCE, SKA3, HSPA12B, TMPRSS2, MTAP, ST8SIA4, CARS1, ARHGEF12, FLG, DGKZ, MXRA5, PIK3C2B, RHPN1, CORO1A, ZNF493, FAT2, TNP2, CCDC40, HAVCR2,
HPR, EGLN1, NUP210, RANBP9, MET, PPM1G, EZH1, ZNF699, IL1B, RNF167, CASTOR3P, PTGES3L-AARSD1, BRD9, WFIKKN1, GTF2H4, ZNF559, CAMKV, ADI1, NFKB2, HK1, PARP3, RNF175, PPP4R3A, PEX14, CIZ1,
PPP1R10, NARF, SUPT6H, TNRC6C, MICAL3, TLK1, SHC1, TMT1B, SSH1, HCN2, RTN4, ACACB, DBH, PACSIN1, GOLGA5, ARHGAP45, ADGRL1, HMGXB4, TBC1D2B, DBF4B, HP1BP3, SCN4A, TGFBI, SHROOM1, KIAA1958,
USP21, TRIM28, TTC9C, TCHP, WNK1, MNMIP1, PCYT2, MIOS, CDC42EP2, CD276, SLC7A5, CCRL2, MYL9

Set: MOLT-4
